# PMC5033243 F2

Organism: Homo sapiens
Source: Enrichr library PFOCR Pathways 2023
Set type: genes read from a pathway figure of a published paper
Resource: https://pfocr.wikipathways.org/

Genes (15):
APC, AXL, EGFR, ERBB2, ERBB3, IGF1R, INSR, KIT, MET, NF1, PTEN, RHEB, TBC1D7, TSC1, TSC2

Study: PMC5033243
